Organism: Homo sapiens
Source: Harmonizome dataset TISSUES Text-mining Tissue Protein Expression Evidence Scores
Set type: tissue
Association: protein-tissue associations from automated text-mining of biomedical literature
Measurement: association by text-mining

Genes (31):
TBC1D4, ANO5, RUVBL2, CDC16, TBC1D1, AMIGO2, CHAD, DNAJB6, HYLS1, MTM1, TTN, AP1M2, AP2M1, DYSF, MUSK, NAAA, COL6A1, ASPSCR1, MYBPC1, INS, AIRE, BCS1L, COX5A, RYR1, ZC3H12D,
DNM2, HK1, CS, MAPK14, TTR, LPL

Set: adductor longus
Adductor arising from the superior ramus of the pubis and inserted into the middle third of the linea aspera. (BRENDA Tissue and Enzyme Source Ontology, BTO_0000029)
